Gene set: PMC5987482-12864 2018 4810 MOESM6 ESM.xlsx-comb Risk down-Table S6 Haplotype Specific Gene Enrichment Analyses Based On Re-Extracted DEGs Of The CCHCR1 Cell Lines Combined Risk DEGs Downregulated
Species: Homo sapiens
Database: Enrichr library Rummagene signatures
Study: PMC5987482
Set type: gene sets mined from supplementary tables of open-access papers
Resource: https://rummagene.com/

Labelled down (933):
ABCB1, ABCB10, ABCB4, ABCB8, ABCC10, ABHD1, ABHD17B, ABI2, ACD, ACP7, ACSF3, ACSS2, ACTR1B, ADAM9, ADAMTS1, ADAMTS13, ADAMTS2, ADAMTS5, ADAMTSL2, ADAP2, ADCY7, AEBP2, AFF2, AGAP1, AGFG2,
AGPAT1, AHI1, AIDA, AIFM2, AKAP11, AKAP5, AKT3, ALG2, AMH, AMOT, ANK1, ANKRD10, ANKRD13A, ANKRD23, ANKRD24, ANKRD26, ANKRD33B, ANKRD37, ANKRD40CL, ANKRD44, ANKRD50, ANKS6, ANXA11, AP1AR, AP3B2,
AP4E1, APCDD1, APOD, AQP3, ARFGAP3, ARFRP1, ARHGAP17, ARHGAP21, ARHGAP23, ARHGAP35, ARHGEF7, ARL13B, ARL5A, ARL8A, ARNT2, ARPC5L, ASB13, ASF1B, ASH2L, ASPM, ASXL3, ATP13A3, ATP2A3, ATP2B4, ATP8A2,
ATP9A, ATXN7L3, AUH, B4GALT6, BAALC, BACE1, BAG4, BAIAP3, BASP1, BAZ2B, BCL11A, BCL3, BEND2, BEND7, BHLHE40, BHMT2, BICD2, BIRC8, BMERB1, BMPR2, BNC1, BOD1L1, BOLA2, BOLA2B, BRD10,
BRD3, BRD3OS, BRF1, BRINP2, C1R, C4A, C4B, C4B_2, CA11, CAAP1, CABYR, CACNB3, CAMK1D, CAMK2N2, CARD19, CARD6, CARD9, CARF, CARMIL1, CASZ1, CCDC110, CCDC122, CCDC15, CCDC178, CCDC186,
CCDC88A, CCDC92, CCSER2, CD109, CD2AP, CD70, CDC14B, CDC14C, CDC42BPG, CDK18, CDK19, CDK3, CDK5RAP2, CDKN2A, CDKN2B, CELSR2, CENPB, CENPI, CEP112, CEP350, CEP55, CGA, CHD9, CHIC1, CHPT1,
CILK1, CKLF, CLCN5, CLDN7, CLOCK, CMIP, CMTM4, CMTM6, CNTNAP2, CNTNAP3, CNTNAP3B, CNTNAP3C, CNTRL, COBLL1, COL25A1, COL4A4, CPA4, CPD, CPEB2, CPLANE1, CPTP, CREBBP, CRLF3, CRYBG2, CSF1,
CTNNBIP1, CTSF, CTSL, CTSV, CYP2C18, CYP2R1, DAPK1, DAPL1, DENND4C, DHRSX, DHTKD1, DHX32, DIAPH3, DIP2A, DLK2, DNAJB5, DNAJC1, DNASE1L2, DND1, DNER, DNM1, DOLK, DOP1A, DPY19L1, DPYSL2,
DRC12, DSC2, DSC3, DSE, DVL3, DYNC2I2, E2F7, EBF4, ECEL1, EDEM3, EEF1AKMT3, EEIG1, EEIG2, EFCAB14, EFNB3, EHD2, EIF4E3, ELF4, ELP1, EMCN, EMID1, EML3, ENDOV, ENOX2, ENTPD7,
EPHA4, EPHB6, EPS15, ERCC6L2, ERO1B, ERP44, ESRP1, ESYT2, EXPH5, F8A1, F8A2, F8A3, FADS1, FAM110B, FAM120A, FAM156A, FAM156B, FAM199X, FAM222B, FAM3C, FAM89A, FAT3, FBLN5, FBN1, FBN2,
FBXL20, FBXO17, FBXO25, FBXO41, FBXO42, FBXO5, FEZ1, FFAR2, FGD1, FHIP1B, FKBP15, FLRT3, FN1, FNBP1, FOCAD, FOXB1, FOXM1, FOXN3, FRY, FSTL1, FUT2, FUT2BP, FUT8, FXYD6, FXYD6P3,
GADD45G, GALNT3, GAPVD1, GAS7, GATA2, GBA2, GBE1, GBGT1, GCNT1, GEN1, GFI1, GID4, GIT2, GKAP1, GMCL1, GMCL2, GMIP, GNAZ, GNB2, GNG7, GNPTAB, GNS, GOLGA2, GOLGB1, GOLM1,
GOLM2, GOLT1A, GPC1, GPC3, GPHRA, GPHRB, GPM6A, GPR137B, GPR37, GPRASP1, GPSM2, GRHPR, GTPBP2, GUCY1B1, H2AC12, H2AC4, H2AC8, HACD1, HAPSTR1, HBQ1, HDGFL3, HDHD3, HECA, HGSNAT, HIBADH,
HIGD2A, HIGD2B, HIVEP1, HLCS, HMCN1, HMG20B, HMGCS1, HMGN1, HNRNPU, HOOK1, HOXB2, HOXB3, HOXD3, HPCAL1, HPS1, HPS3, HSBP1L1, HSD17B7, HSF2BP, HSPA2, HTRA1, HYAL3, IBTK, ID4, IFNAR2,
IFNGR2, IFT74, IFT81, IGF2BP2, IGF2R, IGFBP7, IGSF3, IKBKB, IL11RA, IL15, INA, INPP4A, INPP5J, INSIG1, INTS6L, INTS8, IPPK, IQCJ-SCHIP1, IQSEC1, IRF2BP1, IRF2BP2, IRS2, IRS4, ITGAV, ITPRID2,
ITPRIP, JADE1, JAK2, JAK3, JHY, KAT6B, KBTBD2, KBTBD4, KCNK1, KCNMB3, KCTD20, KDF1, KDM5A, KDSR, KHDC1, KHDC1L, KIF18B, KIF1A, KIF24, KIF27, KIF3A, KIF5C, KIRREL1, KLF15, KLHDC9,
KLHL23, KLHL42, KLHL9, KMT2C, KMT2E, KRT15, KRT6A, KRT6B, KRT6C, KRTCAP3, LAMB2, LAMC1, LARGE1, LARP1B, LBH, LEP, LGALS3, LGR5, LHX2, LIFR, LIMD2, LLGL2, LMAN1, LMNA, LONRF2,
LPIN1, LPL, LPP, LRCH3, LRP4, LRP6, LRRC1, LRRC75A, LRRC8A, LRRC8C, LRRFIP2, LTK, MACO1, MAL2, MAMSTR, MAN1A1, MAOA, MAP2, MAP2K4, MAP3K12, MAP3K20, MAPK4, MAPK8IP1, MAPK8IP3, MAPKAP1,
MARCHF5, MBD2, MBP, MCUB, MED18, MEFV, MEI1, MEIOC, MELTF, MERTK, MFGE8, MFSD1, MFSD12, MIA3, MIB2, MKX, MLH3, MLKL, MLLT1, MLLT10, MMAB, MMD, MMP24, MNX1, MPHOSPH9,
MRTFB, MSANTD3, MTCL2, MTMR10, MTMR6, MTSS1, MYB, MYO1C, MYO1D, MYO5C, NAA35, NAAA, NAB1, NATD1, NCOA1, NEBL, NECTIN2, NEK6, NEO1, NFIB, NFIX, NFKBID, NFX1, NGEF, NHSL3,
NIBAN2, NID1, NINL, NKX2-5, NLGN2, NLRP3, NOL4L, NPAT, NPC1, NPFF, NR2C2, NR2F2, NR4A2, NR4A3, NSG1, NT5M, NUDT22, NUP210, NUTM2A, NUTM2B, NUTM2D, NUTM2E, NUTM2F, NUTM2G, NXNL2,
NXPH2, NYNRIN, OBSL1, OCRL, ORAI3, OSBPL2, OVOL2, PABIR1, PABIR2, PAG1, PALM, PALM2AKAP2, PARD3B, PARVB, PAXBP1, PBX3, PCDH19, PCDHA7, PCDHA9, PCED1A, PCIF1, PCSK1, PDCD7, PDE4DIP, PDE8A,
PDGFC, PDK1, PDK3, PDPK1, PDPK2P, PDPR, PDZD8, PFKFB3, PGAP4, PGBD1, PGBD2, PGK2, PGP, PHF12, PHF2, PHTF1, PI4K2B, PIK3C2A, PILRB, PINK1, PIP4K2B, PIP5K1C, PIPOX, PKIA, PKP4,
PLAAT1, PLEKHA3, PLEKHG1, PLPP2, PLPP6, PLXNA3, PLXNA4, PNKD, POLA2, POMT2, PPM1E, PPP1R26, PPP1R9B, PPP2R2C, PPP3CA, PPP3CB, PPP6R1, PRDM10, PRDM8, PRKACB, PRKD2, PROSER3, PRR5, PRR7, PRRC2B,
PRRG1, PRRT2, PRSS1, PRSS12, PRSS2, PRSS3, PRSS3P2, PRUNE2, PSD3, PSIP1, PTAR1, PTBP3, PTTG1IP, PUM2, PXDN, PXK, QKI, QSER1, RAB14, RAB21, RAB27B, RAB3B, RAB40A, RAB40AL, RAB40B,
RAB43, RAB5B, RABGAP1, RABGAP1L, RABL2A, RABL2B, RADX, RAI1, RALGAPA2, RALGAPB, RALGPS1, RAP1GAP, RAPGEF2, RAPGEF4, RAPH1, RASSF7, RBL2, RBM17, RBM24, RBM43, RBM6, RBPMS2, RCBTB1, RCCD1, RCN2,
RCOR3, RDX, REEP2, REEP3, RELCH, RELT, RESF1, REV1, RFK, RFX7, RGL2, RHBDL3, RIC8A, RIGI, RIMS3, RND2, RNF122, RNF180, RNF182, RNF20, RNF207, RNPEP, RPL39L, RPS6KA1, RPS6KA5,
RPS6KC1, RPTOR, RRAGB, RRAS, RXYLT1, SACK1B, SAMD13, SAMD4A, SAMD8, SAMTOR, SAP30L, SATB1, SCAI, SCARA3, SCEL, SCN2A, SDR16C5, SEC16A, SEC24B, SEC63, SEMA3C, SEMA4F, SEPTIN10, SERAC1, SERP2,
SERTAD2, SETMAR, SETX, SFRP1, SFXN3, SH3KBP1, SHE, SIM2, SIRT5, SKI, SKIDA1, SKIL, SLC10A4, SLC11A1, SLC12A7, SLC16A13, SLC16A14, SLC16A9, SLC18B1, SLC1A1, SLC22A23, SLC24A1, SLC25A1, SLC25A24, SLC26A11,
SLC27A6, SLC2A10, SLC2A14, SLC2A3, SLC30A10, SLC35F5, SLC36A4, SLC40A1, SLC44A1, SLC49A4, SLC66A2, SLC71A2, SLC7A8, SLC9A6, SLC9A7, SLFN5, SLIT2, SMARCAL1, SMC5, SMCHD1, SMTNL2, SNX13, SORBS1, SORBS3, SORT1,
SOX6, SOX9, SP1, SP8, SPAG6, SPART, SPATA13, SPATA6L, SPIN1, SPINK2, SPINT1, SPIRE2, SPTBN2, SRD5A1, SRGAP2, SRL, SSBP3, SSH3, ST3GAL5, ST6GAL1, STC1, STEAP1, STEAP1B, STK36, STX11,
STX17, STX1B, STXBP1, SUN2, SUSD1, SVBP, SYCE2, SYCE3, SYCP2, SYDE1, SYMPK, SYNJ2, SYTL5, TAB2, TAP1, TBC1D13, TBC1D8B, TBK1, TBL1XR1, TBXAS1, TDRD7, TERF2, TEX10, TGFBR1, THBS3,
TIMP2, TLE4, TLN1, TMBIM1, TMEM120A, TMEM127, TMEM129, TMEM170B, TMEM178A, TMEM183A, TMEM183BP, TMEM184A, TMEM245, TMEM260, TMEM263, TMEM268, TMEM42, TMEM45B, TMEM8B, TMF1, TMOD1, TMOD2, TMTC1, TNRC6C, TOPORS,
TOR1A, TP53INP1, TP73, TPBG, TPST1, TRAF4, TRAK1, TRAM1, TRAPPC14, TRIM2, TRIM34, TRIM7, TRIP10, TRMT2B, TSC22D3, TTC21B, TTC3, TTC39B, TUSC1, TUSC3, TWIST1, TWSG1, TXNRD3, UBAP2, UBE2R2,
UBR3, UCKL1, UFSP1, UHMK1, UNC119, UNC93B1, UPF1, UPK1A, UROS, USP20, USP27X, USP40, UVSSA, VGLL3, VIPR2, VPS13A, VPS33B, WBP1L, WDFY1, WFS1, WIF1, WIPI1, WSB2, XIAP, YTHDF3,
ZBTB14, ZBTB22, ZBTB39, ZBTB6, ZBTB8B, ZDBF2, ZDHHC12, ZDHHC2, ZDHHC20, ZER1, ZFAND5, ZFP91, ZFYVE27, ZKSCAN3, ZKSCAN4, ZMYM1, ZMYM4, ZMYND11, ZNF106, ZNF117, ZNF124, ZNF136, ZNF148, ZNF189, ZNF217,
ZNF221, ZNF25, ZNF280B, ZNF284, ZNF292, ZNF385B, ZNF395, ZNF449, ZNF48, ZNF486, ZNF490, ZNF506, ZNF518A, ZNF532, ZNF595, ZNF608, ZNF667, ZNF670, ZNF672, ZNF679, ZNF708, ZNF711, ZNF716, ZNF718, ZNF722,
ZNF726, ZNF728, ZNF732, ZNF735, ZNF878, ZNF880, ZNF90, ZSWIM6
